Organism: Homo sapiens
Source: KEA3, PhosphoNetworks.rawKSI library
Content: substrates found on protein microarrays (PhosphoNetworks)

Substrates (98):
ANKS1A NCAPG UBE2L3 NOC2L NRBF2 EIF4B KDM5D KHDRBS2 SRXN1 ZCCHC8 LZTFL1 XRCC4 RPS20 TBX20 LUZP1 NUP133 GPBP1L1 NEUROD1 PINX1 CCDC97 SOX9 PAGE4 XRCC1 CEP250 ETS1
ERCC6L CCM2 PPIE ZAP70 HHAT AFF4 ULK3 BMX ZNF223 HLCS WWP1 RIPK3 SSX2 ZNF428 TIA1 OLIG1 EIF4A3 RGCC RNF114 AURKC CD99L2 PDS5A SMARCAD1 SRSF6 LIG1
PRKACA CTTN CC2D1A SNUPN ZC3H7A FOXN3 ATF6 ZHX1 EIF4A2 CSRP3 MRPL10 CHGB MDFI ETV4 RAG2 CKM NAP1L5 PRDM10 HIRIP3 ZRANB2 NAP1L1 MDM4 BCL3 ABI2 MTA1
CELF5 TERF2IP CPTP MAGEB6 SNRNP70 SSBP3 RBM17 PRKAR1A VAMP3 MYRF SNF8 MAGEA9 SFMBT1 UBE2I MLX MYF6 ASCC1 TEAD3 XPA WDR45B ARAP1 CSTF2T DDX4

Kinase: MAP2K4 (mitogen-activated protein kinase kinase 4)
